Gene set: Ptf1a
Species: Mus musculus (genes given as human orthologs)
Database: Harmonizome dataset JASPAR Predicted Mouse Transcription Factor Targets 2025
Description: pancreas specific transcription factor, 1a. This gene encodes a protein that is a component of the pancreas transcription factor 1 complex (PTF1) and is known to have a role in mammalian pancreatic development. The protein plays a role in determining whether cells allocated to the pancreatic buds continue towards pancreatic organogenesis or revert back to duodenal fates. The protein is thought to be involved in the maintenance of exocrine pancreas-specific gene expression including elastase 1 and amylase. Mutations in this gene cause cerebellar agenesis and loss of expression is seen in ductal type pancreas cancers. [provided by RefSeq, Jul 2008] (NCBI Entrez Gene Database, 256297)
Link: https://ncbi.nlm.nih.gov/gene/19213
Set type: transcription factor
Association: target gene-transcription factor associations predicted using known transcription factor binding site motifs
Measurement: association by computational motif search

Genes (2500):
SYCP3, VN1R5, PRAMEF7, KRTAP4-5, KRTAP4-3, KRTAP10-11, DEFA6, ZNF34, KRTAP4-1, PRL, KRTAP5-2, KLK1, FBXW12, OR5P2, MRGPRX1, SPOP, OR8K3, OR5B3, ALYREF, OAS1, MSANTD5, OR2AG2, SERPINA3, SSX4B, RBMY1D,
KRTAP5-11, CD300LF, OR4C15, ZNF429, CLDN34, LILRB5, CWC22, GBP6, CYP3A5, EIF1AY, PRSS2, APOL3, FAM9B, KRTAP13-3, SERPINB9, SPIN2B, OR8G5, LY6S, MAGEA10, RNASE3, CDC5L, HSD3B1, OR14C36, ZNF845, IFNA7,
LOC107987479, CSTA, OR5AN1, H2AL3, GSDMC, OR2T5, FPR2, CD200R1, S100A9, OR10A3, LEFTY1, OR4E1, CCL21, ZNF780A, TAS2R14, PCDHB5, UNC93A, SLCO1A2, RDH16, KRTAP29-1, OR2H1, OR7A17, GZMB, NLRP4, NNT,
OR7G1, OR4A16, SLFN12L, OR4B1, OR4X2, CYP4F8, TRIM5, OR5H15, HAVCR1, KRTAP4-12, DDX59-AS1, OR2AK2, CLCNKA, KLRC1, GAL3ST3, GSTM1, CTAG1B, KRTAP16-1, OR7E24, GSDMA, TMT1A, KRT6C, STK4, SULT2A1, CD209,
AADACL4, ZNF892, SERPINB6, SEMG2, EIF4A3, NLRP9, CES2, ZNF233, RAB18, TCL1B, POTEA, OR6B3, ACOT1, SERPINA9, CLEC2D, CD300C, SLC6A20, TAS2R10, OR52R1, ZNF775, CHIA, HAMP, IL17F, MFAP1, OR14A2,
MNDA, MAGEB6, CYP2A7, MS4A6A, MX1, CXCL3, ASDURF, SERPINB1, DSC3, UBQLNL, WDR20, H4C15, CES1, TPSG1, FAM236B, SERPINA1, SMIM44, KLRB1, TSC22D4, SOAT2, TPGS1, SGO2, MMP1, CLEC4M, IFT70B,
AKR1B10, OR4C45, REG1B, BUB1B-PAK6, AOC1, FUNDC2, GALNT18, RTL8C, TAAR8, LDHD, PLSCR1, OR3A1, DHRS7, IL11RA, GSTP1, BPIFA1, DPEP2, SPINT4, SH2D6, GCNT7, DSG1, OR10Q1, DEAF1, RAET1E, ATG4A,
CYP4F12, OR2A1, PNLIPRP1, OR10AG1, SIRPB1, ALPP, BPIFA3, GPRIN1, METAP2, C4A, SPATA31F1, RETNLB, TLE7, SLC38A1, CRTC1, SH2D3C, GLYCTK, KRT80, KRT33A, H2BC13, PRDX5, NAT8, ERH, OR2AP1, SELENBP1,
OVOL3, TMEM204, OR7G2, OR8K5, OR4D10, TCP10L, SLC22A9, TMEM80, IFNL2, CBFA2T3, SERPINB3, ANG, OR2A14, PHLDB3, ZNF724, AK1, GREP1, KRTAP1-4, GALP, LGALSL, SLCO6A1, C1R, HNRNPL, ALDH3B2, ERVFRD-1,
BEST3, TCEAL6, OR5T2, SYT15, KHDC1L, CMKLR1, ARTN, B3GALT4, PDZD2, CDC34, FAM111A, CST8, OBP2B, PYCR1, CCER2, C2CD4C, CCL8, NUDT19, TNIP2, NSG2, TH, PLCB3, BEX4, LMOD1, SPDYE21,
GPR151, CDK2AP1, IL1R2, CHGA, CLEC4C, OR51V1, ADAM20, STAP2, FBXL22, MYBPC1, AHCY, PDPK1, MOCOS, LTBP3, OR1I1, DMAP1, VDAC2, VN1R4, SCIMP, PABPN1L, IDI2, KNG1, MPEG1, OR10A2, OR8D1,
ZNF319, OR4D2, OR52N2, IRGM, SLC48A1, PNKD, CNRIP1, ARPC1B, BCL2A1, PXDN, FBLIM1, SPNS1, GNPNAT1, CDCA8, PHF11, LZTS1, ZP2, CALHM1, PRPSAP1, DDX18, CALML5, PCDHA4, JAK3, SMIM40, KCNIP2,
OR8B12, IFIT1B, ANXA9, SECTM1, OR5AP2, PPP1R2B, MYOM2, ANGPT4, MUSK, WDFY4, WFIKKN1, RNF103, CYP4F2, TM4SF1, APOD, GIMAP5, METRNL, CS, LMNB2, SGCA, CBR1, OR10AD1, SERPINE1, SLC22A13, RNF222,
TGIF2LY, RNASEH2A, RPL15, SPOCK2, MISP3, OR56B2, BTBD17, CALHM4, TRIM6-TRIM34, CCR1, CEACAM21, TEDDM1, LRRC14B, RUVBL2, YWHAZ, ADRA2A, TNNI3, SH3BGRL, MMP28, ERICH4, TLR9, TMEM214, ZNF747, TRIM26, OR56A4,
KRT5, TEX51, MPRIP, OR10H2, FSCB, S100A2, REP15, FAM89B, BSPRY, OR5B12, NAA30, CDPF1, PGAM2, ZNF623, DLC1, PTGDR2, ENG, CDH15, REG1A, SCD, SPO11, OR5AL1, PLPP7, GLYAT, NLRP1,
MIER3, ERICH5, PAPPA2, INHA, OR2Y1, LMNTD1, PISD, SIGLEC15, TPD52L2, OR8H3, CABP4, CTNS, AGXT, TEPSIN, NDUFAF8, PLVAP, LRRTM4, HECA, CALY, CKS1B, IGF1, NFU1, ADAMDEC1, PYGM, SLC29A1,
NDUFB11, HLA-DMB, MKS1, RAB7B, SYSRN, MRPS34, SELE, TMPRSS4, LGALS12, KPNA2, OR51B6, TSTD1, DYTN, TBC1D9B, CACNA2D4, ALDH1A1, VWA2, RFESD, IYD, SENP2, GJC2, TRPV3, PPT1, PTPRA, MRPL30,
COLEC12, RNF185, PGLS, KLK15, APBB1IP, SGK3, RPS6KA5, TMEM45A, SMIM13, PRELID1, ACTG2, OR5P3, ACADSB, LRRC25, GOLT1A, SLC19A1, POLR2K, LPIN1, WNT10A, EVA1C, COLEC11, SRMS, TNFRSF10D, HEMGN, MAPRE2,
PRKAR1A, SAMD7, PCNX4, ACKR4, HDAC11, ASB9, TTC22, RDH5, MYCN, MYL3, OR6C76, SLC2A7, DTD1, FILIP1L, CATSPERG, CPA1, TM4SF5, RCAN3, ZNF2, MRPS5, RNF133, KCNMB3, ZKSCAN4, FUT1, FAM229A,
HRNR, FAM135B, HCLS1, EIF3D, GBP4, KCNK16, ZBED3, ARHGEF37, KLHDC7A, FAIM, CLEC10A, NAPRT, NPY5R, CXXC5, NANOS1, INPP5J, KCNMA1, RIPK2, ELOF1, ERLIN2, NPR2, TBC1D8, DPY19L3, NUDT11, RNF25,
PDLIM2, SPIB, CHRNA1, PM20D1, CXXC1, TMED3, FAM107A, FAM110A, ARFGEF3, AQP12B, USP32, PSTK, CYTH4, CDH23, RAB23, RNF7, TMEM215, PLLP, SAXO1, CAPNS2, MMP12, AKNAD1, CDHR5, CCDC39, DEFB130B,
MINDY4, PLEKHN1, PZP, SLC5A9, AMN, LOC102724652, RPL35, OR10G3, CDH17, ACAA1, BICC1, KLK6, AREG, KLC3, HMMR, NUDCD2, LIN28A, SGTA, SLC31A2, PKD2L2, CELA3A, ABHD16B, DLL3, JPT2, MYADML2,
GDNF, BPNT1, TTLL6, HAUS7, ANKRD33, IQCF1, MLPH, FERMT1, PGM2L1, HSPB7, TAC4, SLC39A5, CYP11A1, SCN4A, ANKRD37, SLC35E4, BCL11B, C1QTNF1, NMD3, STYX, ANKRD2, DNAJC1, ORM2, CSGALNACT1, SPATA31H1,
BCLAF3, SLC24A4, CST3, CHID1, SHANK2, GNAT3, ACER1, TACR1, KY, BGLAP, TOMM40L, SEMA6B, CLCA4, S1PR4, ST20-MTHFS, ARHGAP32, GPCPD1, TRIM62, CENPT, OVGP1, LYSMD4, FBP1, SYNRG, IKZF5, MESP2,
CCRL2, ATF3, ENDOG, GNE, PDZK1IP1, STK24, OXSM, PLA2G2F, PLA2G2A, DHRS4L2, DNASE1L3, IHO1, OR10X1, UGT1A7, SNX11, SLITRK6, ADAMTS4, TRIM50, TBC1D30, ADAT3, FUOM, ARMC3, SYNC, MRPL40, ZNF558,
MBD3L1, BHLHA15, DEFB132, SMIM29, ZGLP1, ADCK1, MIPEP, ERCC5, VPREB1, MMP16, FGFR3, PBXIP1, DNTT, GFRA4, ASB18, PRKD2, MGST2, FGF22, GPR52, IFT27, FAXDC2, CEBPD, LRRC55, OR11H4, PKD1L3,
IL5, LRRC18, DPEP3, PRAF2, ZSWIM9, SLCO2B1, DENND6A, TRIM61, BUB1B, MYLK4, TEKTIP1, KCNMB1, SLC17A5, STK25, HERC6, CLCN1, ARL6IP5, LOC112694756, SPICP3, LEPROT, ITGA10, IL13, GNG3, FOLR2, NKPD1,
EHF, ZNF217, ELOVL1, SSC5D, STK36, KLHDC8B, MST1R, EXOC3L1, PRR23B, FSHB, POLL, DPCD, CNKSR3, MICA, TAS1R3, PLP2, OR4D6, MAP3K12, NFYC, RAB17, PNLIPRP2, EVX1, SPINT2, TGM2, SLC1A7,
PIGO, OVCH2, RARRES2, TMC3, SCT, TIMM10B, STXBP5L, FDFT1, SNRPC, HCAR3, CLASP1, RNASE13, NIPAL1, OR5K3, VAT1, TUBG2, SRRM3, MUC20, SCYL3, PLXNB3, ADGRB2, ENPP5, LETMD1, CCL27, CLDN20,
TGM5, OR5AC2, IFFO2, TFB1M, CTRL, EVA1A, NUDT15, C1QA, FBXO34, SUSD2, IFIT3, KCNK9, OTUD3, NTN5, NXF2, CRTAC1, SLC5A8, EFNA1, MAP4K2, PDHX, SLPI, HOMER2, BLCAP, FPGS, GKAP1,
TFDP1, ATP6V1H, MRM2, ANGPTL2, UNC13D, SMLR1, DSCAML1, SH2D4B, PNMA6F, PABPC3, CYBB, RASSF6, CYP2J2, ADAMTSL2, TEX19, CCDC192, CLEC12A, UROC1, UGT3A2, BHMT, DNMT3A, CD7, PKN1, EPX, RAMAC,
CENATAC, GALK1, ADAM33, ADGRD1, GARIN3, RNF112, ZCCHC12, CNTROB, BPIFB6, SPATA3, ACAD10, FSTL4, MEAK7, ZSCAN10, LAMA4, SLC6A3, AVPR1B, POLR1A, EFCAB8, CHRNA6, NPY4R2, ACSF3, GFAP, RAB34, SLC5A12,
CRNN, ENO1, OAZ2, TREML1, CNGA2, ACOD1, NWD1, TP73, RAMP2, GPX6, PLBD1, FFAR2, ZNF212, ZNF688, STARD13, CCL28, CCT5, NDC1, CUL1, CNTN3, TMEM72, NEUROD4, NRK, TMEM9, STMN4,
COPZ1, DMTF1, CCN5, SNAI2, NPS, RRAD, ITGA1, EVI5, RNF26, OR4F17, RIOK3, GARIN2, PTCRA, FAM186A, MRPS9, NPRL2, ZNF202, OR8B3, ARHGAP44, ATP6V1F, MAGT1, PABPC4, OR2T6, NPPB, TCF7L2,
SGPP2, RSAD2, BSND, ERLN, TMEM35B, ZP4, TIMP4, KIF2B, FAM163B, NR4A3, CBY3, TRIML1, RP1L1, ZNF830, PRKAG3, GJA4, OPRM1, SPOCK3, NPM3, CPNE2, RAD51B, SLAMF1, PCK1, CCIN, SLC60A2,
HMGB3, C1QC, HMGCS2, RBM24, RIPOR3, ABHD1, GIGYF1, TNFRSF11B, CTRB1, SERPINF2, ZNF551, XKR4, OR56B4, DIS3L2, AGTR1, CACNA1D, ROM1, NALCN, GCA, TRIM60, PRRT1B, DNAJA4, H2AC4, KCTD11, JKAMP,
TUBB4A, FBXL2, SLC22A2, SLF2, FOXJ3, CLIC5, APOA4, MAEA, OR51Q1, TRIM63, WDR45, RSPH3, KCNA5, COX10, TSSK3, NXPH3, HES3, TEX44, TOX4, KCNG4, ARHGEF16, MRGPRG, ITGB3, CHDH, IL17RB,
OR5M3, TRIM68, GJB2, DCUN1D1, TRIM55, HMGA1, DGKZ, OR52H1, DAGLA, OR5T3, GALNTL6, ACVR1C, SRY, TFPI, DCHS2, CPHXL, WDR76, GNPDA1, KISS1, IL36R, CHRNA4, ITGB1BP2, PJA1, FCRLA, CHRNB3,
CUZD1, RBM20, CRBN, TIMM17A, OR8A1, FIG4, IL12A, ROBO4, LRRC69, NOTO, ITM2B, R3HDM4, EXOSC4, PLN, DUSP21, CKAP5, DEGS1, ANKRD44, TRUB2, LCN10, TREML4, GABRP, RNF148, PVALB, CIB3,
ATP8A2, MRGPRE, PIK3R6, KRTAP3-3, THOC2, MUC6, OBSL1, TUBGCP5, CCDC149, HACE1, PROC, SLC7A8, SLAMF9, TUBGCP6, NCKAP5, MED18, ARFIP2, CD180, ESCO1, ANKLE1, BAG3, CDK20, MROH2A, CNFN, ZNF786,
DNPH1, CHRNA5, MICAL1, WHRN, PARD3B, SCRIB, POLR1D, PDIA2, PADI6, LCN12, ARFGAP3, TSGA10IP, C8B, CRAT, TGM4, GET3, TFR2, MKNK2, DUSP12, GPR179, POLK, TTF2, SPTBN5, PDK2, CFAP61,
NAP1L5, FBXW10, MYOZ1, ZBTB18, UNC13C, FUT4, HINT1, CKM, DEPDC1, ALDH4A1, SPEM2, RAB33A, TAGAP, CCDC61, DGCR6L, REC114, CRNKL1, GPX4, FREM1, SLC60A1, SORL1, MXI1, RPLP1, A3GALT2, IL22,
KCNH8, NEURL1, KRT10, TIFAB, EXOSC9, DEFB121, USB1, PRSS36, FAM124B, SEPSECS, ITGB7, DSN1, SOWAHB, TTPAL, TAS1R1, PPCDC, MBOAT2, ADGRF3, GGT5, MPG, SARDH, SULT4A1, RAG1, ABLIM1, LEP,
ACHE, WFDC8, MYH3, OR4L1, KLHL41, TPM3, KCNG2, SPAM1, ADAMTS18, BAIAP2, UCP2, OR4C12, TCN2, PLIN4, LY6G6F, PSTPIP1, USP19, MBD4, GREM2, KCNQ1, FEM1C, CHRFAM7A, CYP4F3, CHD1L, SLC16A7,
CECR2, SCN7A, SATL1, GIMAP4, YDJC, AWAT2, USP30, CMPK2, OR4C5, RAB44, AMH, SPINK4, IRAK3, REEP1, TMBIM4, HBQ1, TCF23, KCNK5, DNAH2, DYNLT1, DYNLRB2, SLC17A6, CEACAM20, OR4C11, TMEM278,
CNOT3, DCLRE1C, OR6C1, ALDH1L1, GLT6D1, SLC49A3, PLA2G2D, KBTBD11, CASC3, MMP8, CCDC17, OR52J3, LVRN, SGMS1, GYG1, BTN3A1, IL33R, DNAJC5G, TIGD3, DNMT3B, HUS1B, POLD1, S100Z, LEO1, GPR20,
UCHL3, NCAPH2, LMF2, FNDC8, SHOC1, HRC, POPDC3, LOC107985101, OR4K15, VPS51, HDAC9, ARHGEF19, TGM1, UCP3, PDCD1, C1QB, LYG2, MPND, ALG12, TFAP4, KCNK6, CIMIP2A, NDUFAF3, CA9, GPR21,
SMIM5, OR52E6, RBBP8, MLXIPL, BMF, LHCGR, MUC16, FOXA3, GPR161, PRPH2, FBLN2, NGEF, CLSTN3, ARHGEF28, ZNF850, FAM240A, SCO2, PDE8B, POF1B, CTSD, SLC24A5, VPS33B, JAKMIP2, WIZ, KHDC3L,
IFT88, AMT, LACTBL1, ARMC2, SPACA4, SLC16A5, CABP2, RRP1B, PTH1R, OR5D14, CCT6B, PHC2, MYL10, GPC2, DAB2IP, MZB1, TNNT1, CAPN8, GNG4, RAPGEF6, MAP10, CFAP91, SLC9A7, ANO3, GARIN4,
LHFPL6, NIPSNAP3A, NATD1, INSL5, UFL1, SERPINA6, FGG, PDE4DIP, FAM3D, SCN3B, OR5D3, KRT24, GNMT, CNTN1, ARHGEF7, ZFP37, TMEM270, KANK4, SVIP, CES3, FGF16, CLPSL2, PDE1A, MPP4, FABP1,
TMEM221, DSG2, NAA60, ARHGEF10L, TACO1, GALM, TSPAN1, MYH1, MRM1, ELL3, MYMK, CCDC150, PTPN5, SLFN11, WDR59, HACL2, SMIM7, CHP2, CHRM4, PRDM8, ZC2HC1B, CIZ1, OPN1MW3, RCSD1, LYPD8,
FAM240B, FOXK1, EDARADD, CEL, TINAGL1, ATP2C1, SNTG2, WWP2, SPARC, AGBL3, MTURN, TMEM255A, EPB42, TRPT1, NUDT22, SLC9C2, GPR88, RUFY1, CDCP2, UBL4A, WASH8P, DVL3, YRDC, CAPN13, OR2T7,
APBA1, OR4C16, CNOT10, MED17, PLIN5, RBAK-RBAKDN, WDR24, AAK1, GOLPH3L, HGFAC, CIRBP, BRMS1L, CCDC88B, DNAJB12, MRC1, NUMBL, CYP4F22, OLFML1, DMWD, KCNN1, GATD3, RFFL, MVB12B, ARPC5L, LRRC74A,
PRRG4, FSTL3, IDH3A, ZNF513, RGS20, CEACAM16, NANOS3, ANTXRL, SEC61B, ASAH1, QRFPR, CLCA2, FBXO40, ACTRT1, SAMD11, RNF227, RINL, TRIM16, MPP3, LRIF1, FZD4, CHKB, SPATA46, ITGAE, SELENOO,
KRT15, AIDA, SLC2A2, B3GNT2, SLC22A5, NUDT16, GSDMD, TNFSF8, SPINK8, GPHRA, SLC23A1, PICK1, DNMT3L, ANKRD66, DNAH7, OR2W3, PORCN, PGF, FASN, BORCS5, HEXD, AMDHD2, APEH, TMEM179, PLAT,
MASP2, DNHD1, CRB1, C1S, DPP3, POU3F1, KCNF1, IQCF5, SFT2D2, USP14, LCN9, AJM1, MAP3K9, PPY, KREMEN2, CREB3L3, DPPA2, MSRB1, INSIG2, RABL3, HSD11B1, CGREF1, DOK3, HID1, TCF20,
ABI1, RSU1, SEC16B, VWA5A, EDA2R, OR2W1, SHPK, XIRP1, CNNM3, KRTAP26-1, LLPH, ARSJ, ADCY10, FASTKD1, DOCK6, BCR, OTOS, ARMCX1, LIF, ANKRD46, AFF3, TEX13D, AWAT1, NLRP3, BRCC3,
METAP1, SSNA1, LFNG, KCTD8, SH3TC1, SMOX, OR8D2, XPNPEP1, TNFRSF8, HSD17B3, GDAP1L1, PDE1C, PDE6G, GNA11, VTN, CRISP3, NPPC, LAMTOR2, PRICKLE1, CD164L2, ACY3, LIX1L, TELO2, ZNF469, SLC17A9,
OR2A2, KLHL35, DCAF12L2, SCARA3, CIBAR2, ZMAT4, GUCA2B, OR1J1, SELENOP, ACKR1, CD55, SVBP, SAP18, FA2H, IL4R, CSTB, SPMIP10, ACOT4, P2RX6, CARD14, CNN3, OR2C1, MYO1E, F8, PDIA5,
CACUL1, HNF1A, NLRP2, ADH7, PLPP6, PTAFR, PRIM1, AKR1D1, KLHL3, GPR61, SPPL2A, TRIM42, ABCB1, FOXP3, SORBS2, RDH8, NSMCE4A, MAN2A1, TECTA, GOT2, AKAP5, LCK, NCBP2, NCBP2AS2, LGALS3BP,
EME2, OR1A2, SCPPPQ1, ADTRP, PCDHAC1, HOPX, ABCC6, UPB1, OR5D18, TP53RK, OR8B4, CEP131, LYNX1, SLC39A2, NINL, PTPRU, AIRE, MRPL16, CALML3, GADL1, USP48, IL22RA2, CFAP107, PXYLP1, CDK8,
ZFAND2B, PGAM5, SLC44A5, DHX58, ZG16, SLC25A10, AIFM2, SYT16, LIN9, SNAI3, MRC2, TBL2, CFAP46, POGK, SMIM17, KIF21A, SMIM26, SLC25A39, ESD, LDLR, NKG7, TNFRSF4, APH1B, MRPS18A, CRYBA4,
SP9, FAM181A, ZIC3, ARHGAP22, SACK1A, MEOX1, PRCD, GTSF1, ARHGAP39, CERS1, ERAL1, LRRC38, SPARCL1, PEX12, BTG2, GOLGA1, ENDOU, SPINK7, SEMA3D, OXCT2, AANAT, DPP10, LYN, NPHP4, DNAH3,
TMEM200A, DDX27, CD27, PKP3, SHFL, COL15A1, EFHC2, AKAP6, PTPRM, SYCE1L, ATRIP, SERPINB12, ROBO1, RPE65, GCNT1, SLC25A24, LGSN, PBX2, PARVG, ACSL4, THAP1, HAGH, SLC4A1, UBXN10, CCN6,
GIMAP6, TRIM39, CIC, ECHDC3, OR52E2, TYRO3, SYTL1, LYRM1, GSTA5, PROP1, HRCT1, SULT1E1, TSPAN32, GBP2, HIC2, ZFPM1, SPAG11A, RGS18, NSMCE1, SLC34A3, DEPTOR, PTPMT1, GPBAR1, PTGDR, MTFR1,
KIAA2012, GALNS, TRAPPC2L, ING3, PYCARD, HPCAL1, CHLSN, CALCOCO1, TALDO1, PPP1R27, CSRP1, ANKRD61, ADAMTSL1, TNK1, PIGQ, ZDHHC19, RBMS2, RAD51AP2, PTPRH, CYB561D2, ANO7, ITIH6, AUP1, BRIP1, CAMSAP3,
SLC35F1, TBC1D9, SCRN1, CDHR1, CALHM2, STEAP4, DEFB129, RHOD, CLEC11A, MDFIC, ZRANB3, FYCO1, SMAD5, UCMA, GSDME, LYPLA2, SCML4, ACTR3B, PCSK2, SLC25A22, FCHO1, TET3, SLC5A11, CNGB3, TMEM94,
KRT76, RETN, CRACR2B, USP25, PIP5K1B, ERLIN1, TRAM2, DAZAP2, ACSM2B, REG4, NFAM1, UFM1, GNA14, EIF4E1B, B4GALNT2, PRMT6, USH1G, ASB10, OR5K2, CTXN3, SREK1IP1, ATP2A1, IDI1, DGCR2, TSSK2,
LMAN2L, COPS3, CHUK, AHDC1, TMEM213, SLC25A15, DNAJB14, ANKS4B, CPVL, ANGEL2, CFAP144, GRN, EGFL7, VWA5B2, FYB2, SLC10A6, RHBDF2, TMEM135, AAR2, CXADR, APOL6, DNAAF3, TNFRSF1B, SKIDA1, GAL3ST1,
RBM17, PDLIM3, PLCD4, ZNF582, HAUS5, MAP2K1, SSUH2, TNFSF15, CAAP1, CHRM1, TRIM25, GKN1, ATPSCKMT, CRIP3, MS4A18, EDF1, DGKA, BCL2L12, TMEM255B, DKKL1, EXOSC2, FBXL4, KRT36, TPSB2, GBP5,
LDAF1, BHLHE22, KIFC2, FAM219B, ABCC5, TAS2R13, FAM90A19, CARHSP1, BPIFB2, LGALS1, ROS1, PABPN1, BRF2, GLMN, PKP2, ARHGAP9, PLA2G15, FERRY3, MYOZ3, TBX4, KPNA1, GNS, CIMIP7, TMOD3, SBSPON,
HDHD3, GJC3, DNER, EPS8L3, MATN2, ANKRD65, TNFRSF1A, OBSCN, RAPGEF3, ZNF580, RPLP2, LMOD2, CUEDC1, NEXN, TFCP2L1, CD2AP, TTLL7, INTS1, CAMK2A, FAM151A, OAS2, NEDD9, ALG2, DCDC2B, FPR1,
MROH6, RASGRF2, XPNPEP2, SEC31B, SLC10A5, DPT, MED9, MRO, PSIP1, PARVA, NHLH1, PGLYRP4, IRX6, CLRN1, EEPD1, PRLH, S100A11, ABLIM3, DDC, UQCC3, TFAP2C, DIDO1, ADGRG1, HJV, LHX9,
NLRP14, ADH6, CLEC14A, SRR, CRYBB3, PNPLA2, RUSF1, RPS6KB1, TRIM23, KRT35, WASHC3, KMT2A, OR5L1, NKIRAS1, CCNO, LTB4R2, CD48, WEE2, CHRNA2, VWC2L, HLA-DRA, COX5B, EML3, HARS1, RADX,
WDCP, TTC13, PABIR2, SLC25A21, TMEM145, TEX13B, ERFE, GPR143, KCNA7, H2AB2, AGA-DT, P2RY2, GRAMD2B, LINGO2, SSR2, CALCB, GLYR1, CCDC80, SLC16A12, KIF1A, ZDHHC18, C1QTNF2, SLC6A7, TTC1, KCNA4,
DBT, ATG12, SFTA2, CLDN15, TSPYL4, CCDC170, NFKB2, SMARCA2, TWNK, PROZ, IL36G, BRWD1, EID2B, SLC12A6, RAD51AP1, PNLDC1, TADA2B, NCOA1, PRR18, MYH9, TMCO4, KRT79, TMEM240, GPR152, TECPR2,
ING1, IDUA, TMEM109, TPM2, IQCB1, ACTR1A, KLHL10, CAPN10, CT45A10, CCT7, ARMH2, SH2B2, CLDN4, TRPC4, SPTSSB, CAMK1, TIMM22, VPS16, HIC1, ALDH3A1, CASR, JAM2, BIRC2, SMTNL1, CSNK1E,
PDE4A, TSPEAR, SIPA1, AKTIP, MAP6D1, PLIN1, BCL7A, PREPL, EFCC1, CD69, MSLN, AGTR2, TRMT112, FUCA2, FAM187B, CALCA, ZNF280B, DNASE1, PAX5, SGK1, PARP8, SPNS2, MAP4K5, SCARB2, ASPRV1,
ZBTB12, ADD2, PLPPR3, SLC45A1, COMMD8, NIBAN3, NUP210L, MOGAT1, KCNE3, OSBPL7, EFNA2, SPMIP7, TRMU, TIMP2, RASD1, FZR1, RAB26, CCL11, PNMA8B, GNA15, SCGB3A2, PIDD1, KLHDC7B, NFE2L3, PEX10,
SLAIN1, PCDHB4, WDR1, MTERF4, CARMIL3, DEFB4B, KRT78, GNAT1, RCL1, NUAK2, PRPF40B, NAPSA, RD3L, CYP17A1, PROM2, ZNF354B, TMEM82, PEDS1, PITPNM3, RPIA, AMIGO3, CHAF1A, CNOT6L, HLF, CYREN,
KLHL21, DEFB105B, SRP9, SOAT1, CEP97, FCMR, CENPA, MIDEAS, TAF9, DCTN3, MFAP4, CXCR1, MAGIX, GDPD3, CDIN1, TMED4, MFSD6L, PRG2, TXN2, GPC1, GPAT2, APOBEC4, TDRD9, OR4D5, MINPP1,
MAPRE1, OR1F1, MAT1A, H1-6, PGPEP1L, CXCL10, SPDEF, TTC23L, VCPKMT, TMEM184A, SFTPA2, IFIH1, SERPINA2, TARP, SURF1, ZNF341, PRSS23, MARCHF3, CATSPER4, GALNT9, MMP2, HEATR4, SLC28A1, ASGR2, CMTR2,
DPH6, RNASEH2B, TENT5C, MGST3, TAF6L, HCN3, SRGN, SOS1, BTN1A1, ZNF395, CELSR2, CMTM2, AKAP10, ZNF648, DCUN1D4, SPZ1, SLC17A3, RNF223, RNF212, SSH3, PEX5, TM7SF2, CAMTA2, OR6C6, PLAC8L1,
WDR37, ST3GAL1, PPBP, VAC14, IL9, CCBE1, ZNF185, CCDC24, GPR12, RPEL1, RNF151, RPS2, KCTD21, TCEAL1, SLC6A9, BEAN1, PDE11A, CD47, KCTD3, PCDHB16, FGF18, PDZRN4, KCNK2, CSRP3, PITRM1,
FAM3B, NCAPG, POLG2, CHRND, KIF19, NEURL3, OR51I2, CGNL1, GRB7, WDR82, HMGCL, IFTAP, NAGLU, MTMR6, GMPPB, MRPS31, NDUFB10, ZBTB34, CIMAP2, P4HA2, AIPL1, CALCOCO2, AURKC, C5, RERGL,
TYMS, SHROOM1, BMP3, AGTRAP, GTSF1L, TRMT10B, PARP10, AP2B1, CASP6, FGF21, OR10G9, ZNF641, CMTM5, ABI3, ARID3B, PEX11A, WDR93, SUMO2, ASTL, PRPS2, PPP1R12B, GOLGA7, NANP, HAPLN4, OR4N5,
CCNQ, OLIG1, RAB27B, UBE2D2, MADCAM1, EHBP1, NPHS2, PNOC, SMYD4, RBM38, PEF1, HGH1, TRAPPC5, IBTK, CD1D, DDX56, AK2, CDCA5, SELENOK, IGFBP5, RGS4, JSRP1, SLA2, LMO3, CACNA2D1,
CLDN9, ZNF519, SLC25A34, HOXB6, NUTF2, SLC1A3, LOXL1, ARK2C, LENG9, MYLIP, KLHDC1, PCDHA6, EMP1, ZNF260, TMEM18, PDCD2L, HAUS4, MAPKAPK3, FCSK, PGPEP1, RNF225, LNPEP, GSTZ1, NDUFB9, POLR2F,
SRP54, ALX1, PRR14, NOXA1, INKA1, ABCG2, RHBG, SMIM22, PTBP2, SHMT2, SLC11A2, TRAF5, DYNLT2, KLHL36, TMEM123, WDR35, ANKDD1A, UBE2A, OSBP2, PCDHA1, OR6C68, VRK1, ARL8A, SLC26A1, VASH2,
DHX40, DOK5, LRRC24, CASP9, SHPRH, ERGIC2, MARVELD2, LNX1, ADGRF1, ERCC1, COPA, KCNK18, DNASE1L2, CCR7, SIRAL1, GFY, CNGA1, SESN3, ADAM21, CENPE, CDX2, HABP4, FBLN5, ICMT, SCEL,
ADD3, MS4A7, RB1CC1, LYVE1, LRRFIP1, SLC52A3, NGLY1, LZTS2, MUC3B, FLT4, ADAMTS13, SCN3A, TNFRSF13B, DRC11, ZNF385C, NFXL1, VAT1L, OR2K2, SLC44A4, IL21R, CDKAL1, ARMC5, TINAG, TMEM120B, CTNNB1,
SNAI1, MISP, CLEC3B, ATP13A3, ACOX3, BDKRB2, TRIM33, LHX5, STYXL2, ABO, DPH1, BIN2, WFIKKN2, TBPL2, RSPO2, PARL, STAT5A, EIF1B, NXPE4, ZCCHC10, SP8, TEX15, CD4, MGAM, STON1-GTF2A1L,
LDLRAD3, SPON2, OR13H1, BDKRB1, B3GNT4, TERB1, PKHD1L1, NDST4, CPLX1, PMPCB, CATSPERQ, PPP4R3C, TF, CDCA7L, POMC, MEIG1, PPM1H, AIG1, GKN2, BAIAP2L1, ANKIB1, CACNG3, APOF, IGSF8, KCNK4,
PARP12, FMN2, MAP3K8, ZC3H12D, ZIK1, CFB, IKZF2, LMTK1, LSMEM1, DGKI, MRGBP, SOD3, ABCB10, TEX101, LYZL2, OR8S1, SLC6A18, CALR, ISL1, INMT, DNAJB1, SCN11A, LUC7L, MARS2, DCBLD2,
TSKS, PITPNB, CPZ, TUBGCP2, ADAP2, GCAT, CORO7-PAM16, CDC25A, ATAT1, TAAR9, MOG, DAW1, NDUFS5, KTN1, BCL7C, AGBL1, ESAM, TNNT2, GPAM, MCUB, FOXI2, TMUB1, LINGO3, TRPV6, CPXM2,
LMCD1, NECTIN1, DLGAP4, VPS72, ASB5, ZNRF4, AP3M1, PPM1A, ATG4C, PFKFB1, TIMMDC1, ZNF511, BBOX1, UGT1A6, AVPR1A, NTS, CFAP251, NID2, SLC25A41, PDGFC, TCP11L1, RCAN1, DCT, STIP1, SNX22,
DES, PTGER1, ATP6AP1, OR4K2, NUDT17, UTP14C, ANO9, REPS2, EPHX3, POU5F2, LHX4, MMD, OR52E5, ADM2, ZC3HAV1L, CRYM, EXOC1L, PIK3C2B, OR9K2, ZFC3H1, PRKCSH, REEP4, PARP4, CPAP, MKRN3,
TGIF2, GRAMD1A, FAXC, SSTR5, STX11, DCLRE1A, KRT40, EDN3, SLC5A5, DUX4, FANCD2OS, LSAMP, PLG, UBAP1L, EDDM3B, FHIP1A, ABHD3, KLHL40, FGF7, DNPEP, FOXR2, CRTAM, SPINK14, ATMIN, NAT9,
STAT3, SNX12, RTEL1, CIDEA, MAGOHB, DNAJC6, TMEM179B, TP63, NRCAM, CHURC1, CHURC1-FNTB, CDIP1, FMO5, SNED1, SIX5, RNF166, CTSB, IDNK, TNNI1, GOLGA4, BRSK2, BCKDHA, TTR, CDT1, FCER1A,
ACOT12, CGN, DNAAF11, MALL, PLEKHF1, LHFPL3, DEPP1, NFASC, NEIL3, ZNF713, OR2B11, IL2, GNAI1, ITK, TNFRSF14, DEFB115, ACP7, RSPH6A, HTR3A, ELMOD2, FFAR3, ACD, MTNR1B, CCDC91, MYB
